Organism: Saccharomyces cerevisiae S288C
Source: Gene Ontology annotations
Aspect: biological process
Evidence codes: IEA electronic annotation

Genes annotated directly (1):
- RPD3 (histone deacetylase RPD3): involved in, IEA

Further genes annotated to more specific terms (151):
SLD2, SET2, SFH1, ZIP1, CLB6, CTF4, RIX1, DBF4, NUC1, PAF1, SET1, TOP3, MCM21, SPT5, DPB11, SAK1, DNM1, NDJ1, EAF3, TGS1, CHD1, LEO1, RSC3, SRS2, ILV5,
HRR25, RRP6, SGS1, HST1, MMS1, MRX6, IPI3, RAD3, HRT1, SWI6, RAD59, RPN4, NTG1, HMO1, NSE4, SMC5, SWD3, MMS21, XRN1, ASF1, CTI6, ESC2, TIM17, SSC1, CDC16,
CSM4, DDI1, PIM1, VTS1, CDC73, HST2, SLD7, SPT4, SIN3, HOG1, MSH2, CDC28, DIA2, FKH2, PIF1, RRM3, RIF1, CDC7, SPO16, SPP382, IPI1, SMC2, SLX4, MPH1, NSE5,
CDC6, RFM1, RTT109, CHL1, TAH11, MMS4, RAD55, DPB4, KRE29, POL30, TBF1, MGS1, LCD1, SMC6, RAD57, HSP82, PPH3, CIM1, RIM1, MCM5, CTR9, DOA4, FOB1, SHU2, MTE1,
NSE1, ORC5, BDF1, CSM2, YCG1, UFD2, SSL2, SIR3, IXR1, SIR2, SHU1, MHR1, CSM3, SUM1, HOP1, SLD3, SPP1, DLS1, BRE1, PSY2, TOF1, PSY3, MRC1, RCO1, FKH1,
DEP1, HRQ1, TEN1, RTF1, SBA1, CDC13, STN1, RAD9, MSH3, EST1, RTT101, MSH6, HED1, MEC1, SUB1, HHO1, RTT107, PAP2, RAD53, YCS4, TOP1, PNC1, CLB5, PXR1, TOP2,
NSE3

GO term: regulation of DNA metabolic process
Any process that modulates the frequency, rate or extent of the chemical reactions and pathways involving DNA.
Identifier: GO:0051052
Synonyms: regulation of DNA metabolism
Parent terms: is a regulation of nucleobase-containing compound metabolic process; is a regulation of macromolecule metabolic process
Regulates: regulates DNA metabolic process
Child terms with annotated genes: regulation of DNA recombination (36); regulation of DNA replication (61); regulation of DNA repair (35); regulation of telomere maintenance (23); negative regulation of DNA metabolic process (41); positive regulation of DNA metabolic process (38); regulation of strand invasion (2); regulation of DNA strand resection involved in replication fork processing (1); regulation of mitochondrial DNA metabolic process (10); regulation of meiotic DNA double-strand break formation (9); regulation of DNA double-strand break processing (4); regulation of DNA biosynthetic process (14)
